# deoxyribonuclease inhibitor activity

Organism: Sus scrofa
Source: Gene Ontology annotations
Aspect: molecular function
Evidence codes: IEA electronic annotation

Binds to and stops, prevents or reduces the activity of deoxyribonuclease.

Genes annotated directly (1):
- DFFA (DNA fragmentation factor subunit alpha): enables, IEA

Identifier: GO:0060703
Parent terms: is a nuclease inhibitor activity
